Organism: Homo sapiens
Source: Gene Ontology annotations
Aspect: biological process
Evidence codes: IDA direct assay; IMP mutant phenotype

Genes annotated directly (2):
- F2RL1 (F2R like trypsin receptor 1): involved in, IDA PMID:11714832
- STX4 (syntaxin 4): involved in, IMP PMID:16677249

GO term: positive regulation of eosinophil degranulation
Any process that activates or increases the frequency, rate or extent of eosinophil degranulation.
Identifier: GO:0043311
Synonyms: positive regulation of eosinophil granule exocytosis; up regulation of eosinophil degranulation; up-regulation of eosinophil degranulation; upregulation of eosinophil degranulation
Parent terms: is a positive regulation of myeloid leukocyte mediated immunity; is a positive regulation of leukocyte degranulation; is a regulation of eosinophil degranulation; is a positive regulation of immune response
Regulates: positively regulates eosinophil degranulation
